Organism: Bos taurus
Source: Gene Ontology annotations
Aspect: biological process
Evidence codes: IBA biological aspect of ancestor; IEA electronic annotation; ISS sequence or structural similarity

Genes annotated directly (2):
- LLGL1 (LLGL scribble cell polarity complex component 1): involved in, IBA; IEA
- RAB13 (RAB13, member RAS oncogene family): involved in, ISS

Genes annotated directly: involved in, IEA (9):
NCKAP1L, ARF6, EPB41L3, EPB41L1, EPB41, PLEK, EPB41L2, MISP, KCNC3

Genes annotated directly: involved in, IBA (4):
ARPC1B, ROCK1, ARPC1A, ROCK2

Further genes annotated to more specific terms (4):
- ACTR3 (actin related protein 3)
- ACTR3B (actin related protein 3B)
- ARPC2 (actin related protein 2/3 complex subunit 2)
- RTKN (rhotekin)

GO term: cortical actin cytoskeleton organization
A process that is carried out at the cellular level which results in the assembly, arrangement of constituent parts, or disassembly of actin-based cytoskeletal structures in the cell cortex, i.e. just beneath the plasma membrane.
Identifier: GO:0030866
Synonyms: actin cortex stabilization; cortical actin cytoskeleton organisation; cortical actin cytoskeleton stabilization
Parent terms: is a actin cytoskeleton organization; is a cortical cytoskeleton organization
Child terms with annotated genes: actin cortical patch organization (3); actomyosin contractile ring organization (1)
